# regulation of synapse organization

Organism: Drosophila melanogaster
Source: Gene Ontology annotations
Aspect: biological process
Evidence codes: IDA direct assay; IGI genetic interaction; IMP mutant phenotype

Any process that modulates the physical form of a synapse, the junction between a neuron and a target (neuron, muscle, or secretory cell).

Genes annotated directly (13):
- Act57B (Actin 57B): involved in, IMP PMID:25066865
- alpha-Spec (alpha Spectrin): involved in, IMP PMID:15916948
- bchs (blue cheese): involved in, IGI with Rab11 PMID:17079274
- beta-Spec (beta Spectrin): involved in, IMP PMID:15916948
- CkIIbeta (Casein kinase II beta subunit): involved in, IDA (occurs in neuromuscular junction) PMID:24395637; IMP (occurs in neuromuscular junction) PMID:24395637
- Cyfip (Cytoplasmic FMR1 interacting protein): involved in, IMP PMID:12818175
- Dysb (Dysbindin): involved in, IGI with Blos1 PMID:25568125
- Fmr1 (Fragile X messenger ribonucleoprotein 1): involved in, IGI with Cyfip PMID:12818175; IMP PMID:12818175; IMP PMID:15498496
- Hem (HEM-protein): involved in, IDA (occurs in neuromuscular junction) PMID:15385157; IMP (occurs in neuromuscular junction) PMID:15385157
- Rab11 (Rab11): involved in, IMP PMID:17079274
- Rac1 (Rac1): involved in, IGI with Cyfip PMID:12818175; IMP PMID:12818175
- RtGEF (Rho-type guanine nucleotide exchange factor): involved in, IMP PMID:11709153
- Ypel (Yippee-like): involved in, IMP PMID:32461240

Further genes annotated to more specific terms (151):
Abl Abp1 Akt Ank2 Aplip1 Arfip Arp2 Arp3 atl Atx2 brat btl cac Cals CaMKII CASK caz Cdc42 Cdk5 CG42638 Cip4 cpb Csk Cul2 Cul5
cup Dad dbo DIP-gamma dlg1 dpr11 drpr dysc ena Eps-15 ewg Fak Fas2 Fsn futsch Galphao gbb gig hiw HSPC300 htl Itgbn Kat60 kis LanA
Liprin-beta Liprin-gamma Lrrk Mad mav Med metro mir-219 mir-289 mir-315 mir-34 mir-8 mir-958 mnb Mob2 Mob4 mr mTor mys nanos Nedd4 Nf1 Nlg2 nmo Nrx-1
Nsf2 nwk Octbeta1R Octbeta2R p38b Pak Pak3 Patr-1 Pi3K92E Pi4KIIIalpha PICK1 PIP5K59B plum pum put Rab1 Rab2 Rab8 Rae1 raptor Rheb RhoGAP68F RhoGAP92B rictor ringer
S6kII S6KL Sar1 sax scb Sdc Sec5 Sec8 sgg shv simj Sin1 SkpA slo Smn Snx16 spartin spas spict spin Spn Src42A Src64B Srpk79D stan
stau stj Strip Syn1 Syn2 Synd Syp Syx4 Tao Tbce TBPH Ten-a Ten-m Tip60 tkv trio Trpml Ube3a unc-104 Vav veli WASp wit wnd Yif1
Yip1d1

Identifier: GO:0050807
Synonyms: regulation of synapse organisation; regulation of synapse structure
Parent terms: is a regulation of cellular component organization; part of regulation of synapse structure or activity
Regulates: regulates synapse organization
Child terms with annotated genes: regulation of synapse structural plasticity (3); regulation of synapse assembly (129); regulation of synapse maturation (5); regulation of presynapse organization (15); regulation of postsynapse organization (3); regulation of neuromuscular junction development (129); regulation of synapse pruning (4); negative regulation of synapse organization (47)
